# Sclerodactyly

Organism: Homo sapiens
Source: Human Phenotype Ontology gene annotations

Localized thickening and tightness of the skin of the fingers or toes.

Genes with this phenotype in their diseases (5):
- GJA1 (gap junction protein alpha 1): Autosomal dominant palmoplantar keratoderma and congenital alopecia (ORPHA:1010, frequent)
- LBR (lamin B receptor): Reynolds syndrome (ORPHA:779, frequent); Reynolds Syndrome (OMIM:613471)
- LMNA (lamin A/C): dilated cardiomyopathy-hypergonadotropic hypogonadism syndrome (OMIM:212112, 1/1)
- RSPO1 (R-spondin 1): palmoplantar keratoderma-XX sex reversal-predisposition to squamous cell carcinoma syndrome (OMIM:610644)
- SMARCAD1 (SNF2 related chromatin remodeling ATPase with DExD box 1): Huriez syndrome (ORPHA:384, very frequent)

Identifier: HP:0011838
Parent terms: is a Thickened skin
